Disease: spermatogenic failure 52
Species: Homo sapiens
Database: Rat Genome Database disease ontology annotations
Description: A spermatogenic failure that is characterized by non-obstructive azoospermia resulting from meiotic arrest at the spermatocyte stage that has material basis in homozygous or compound heterozygous mutation in C14orf39 on chromosome 14q23.1.
Identifier: DOID:0112270
Synonyms: SPGF52
Parent terms: is a autosomal recessive disease; is a spermatogenic failure; is a azoospermia
Evidence codes: IAGP association of genotype and phenotype; ISO sequence orthology

Genes annotated directly (2):
- C14orf39 (chromosome 14 open reading frame 39): IAGP from ClinVar; IAGP from OMIM; IAGP from ClinVar PMID:25741868
- SCARF2 (scavenger receptor class F member 2): ISO from OMIA PMID:27187611
